Gene list: protein-1
Species: Homo sapiens
Database: Harmonizome dataset Phosphosite Textmining Biological Term Annotations
Set type: biological term
Association: protein-biological term associations by occurrence of biological term in abstracts of publications describing phosphosite on protein
Measurement: association by text-mining

Genes (93):
CEBPA JAK2 STAT1 SLK SMAD5 APP PAK2 PRKCQ AKT1 TSC2 EGFR SP1 ATM NOS3 ADD1 EIF4EBP1 H3-3B PAK1 PRL MAPK8 BATF STAT6 DNM1L TP53BP1 PARP1
AQP2 LIMK1 GATA2 EIF4G1 VAMP4 YBX1 H3C1 PRLR EEF2 HSP90B1 LYN NR3C1 KCNJ4 ACE PXN NFE2L2 ACACA CDK1 CREB1 IRS1 FOS RB1 FOSL2 ESR1 BCL10
RPS6KB1 OSBP STAT3 PDCD4 EIF4E GSK3B TOP2A IGFBP1 ETS2 CDCP1 MTOR MAPK14 EIF2S1 ATF2 PTK2 JUN SRC METTL1 H2AX H2BC3 G3BP1 STAT5A PPP1R12A FOXO1 MAPK3
HSPB1 MAPK1 LIMK2 PRH2 EP300 PPP1R14A GSK3A JUNB BCAR1 WASF2 BAD RPS6KA1 NFKBIA RELA MYC KLC1 RPS6 PLCG1
